Gene list: CDK12
Species: Homo sapiens
Database: Harmonizome dataset Kinase Library Serine Threonine Kinome Atlas
Description: cyclin-dependent kinase 12.  (NCBI Entrez Gene Database, 51755)
Set type: kinase
Association: substrate-kinase associations from high-thorughput phosphoproteomics data
Measurement: protein phosphorylation by PSPA

Genes (100):
- BRF1 (BRF1 general transcription factor IIIB subunit)
- THRAP3 (thyroid hormone receptor associated protein 3)
- SGPP1 (sphingosine-1-phosphate phosphatase 1)
- CASP7 (caspase 7)
- TNK2 (tyrosine kinase non receptor 2)
- SYDE2 (synapse defective Rho GTPase homolog 2)
- SYDE1 (synapse defective Rho GTPase activating protein 1)
- WTIP (WT1 interacting protein)
- CHAMP1 (chromosome alignment maintaining phosphoprotein 1)
- GPR162 (G protein-coupled receptor 162)
- JAG2 (jagged canonical Notch ligand 2)
- PERM1 (PPARGC1 and ESRR induced regulator, muscle 1)
- CBARP (CACN subunit beta associated regulatory protein)
- SLBP (stem-loop histone mRNA binding protein)
- CAMSAP3 (calmodulin regulated spectrin associated protein family member 3)
- SPEN (spen family transcriptional repressor)
- SPEG (striated muscle enriched protein kinase)
- MCC (MCC regulator of Wnt signaling pathway)
- TJP3 (tight junction protein 3)
- IRS2 (insulin receptor substrate 2)
- CRY2 (cryptochrome circadian regulator 2)
- LBR (lamin B receptor)
- KMT2B (lysine methyltransferase 2B)
- CACNA1H (calcium voltage-gated channel subunit alpha1 H)
- ARHGEF1 (Rho guanine nucleotide exchange factor 1)
- ARID3A (AT-rich interaction domain 3A)
- PLEKHA4 (pleckstrin homology domain containing A4)
- RUNX2 (RUNX family transcription factor 2)
- PRR14 (proline rich 14)
- CDK5R2 (cyclin dependent kinase 5 regulatory subunit 2)
- ZNF687 (zinc finger protein 687)
- ANKRD13D (ankyrin repeat domain 13D)
- LSM11 (LSM11, U7 small nuclear RNA associated)
- KAT6B (lysine acetyltransferase 6B)
- ANO2 (anoctamin 2)
- SF3B1 (splicing factor 3b subunit 1)
- PAK4 (p21 (RAC1) activated kinase 4)
- ZSWIM8 (zinc finger SWIM-type containing 8)
- TNFRSF1A (TNF receptor superfamily member 1A)
- BBC3 (BCL2 binding component 3)
- CRTC1 (CREB regulated transcription coactivator 1)
- SRSF2 (serine and arginine rich splicing factor 2)
- WEE1 (WEE1 G2 checkpoint kinase)
- MECP2 (methyl-CpG binding protein 2)
- PRKAG2 (protein kinase AMP-activated non-catalytic subunit gamma 2)
- RAB44 (RAB44, member RAS oncogene family)
- SYNJ2 (synaptojanin 2)
- NKX2-4 (NK2 homeobox 4)
- APC2 (APC regulator of Wnt signaling pathway 2)
- CCDC137 (coiled-coil domain containing 137)
- COL14A1 (collagen type XIV alpha 1 chain)
- DROSHA (drosha ribonuclease III)
- FOXM1 (forkhead box M1)
- PLEKHN1 (pleckstrin homology domain containing N1)
- BCLAF3 (BCLAF1 and THRAP3 family member 3)
- PROSER3 (proline and serine rich 3)
- SLAIN2 (SLAIN family member 2)
- ATAD2 (ATPase family AAA domain containing 2)
- AHCTF1 (AT-hook containing transcription factor 1)
- UHRF1 (ubiquitin like with PHD and ring finger domains 1)
- RB1 (RB transcriptional corepressor 1)
- ANKRD54 (ankyrin repeat domain 54)
- RUSC2 (RUN and SH3 domain containing 2)
- SCNN1A (sodium channel epithelial 1 subunit alpha)
- SORBS3 (sorbin and SH3 domain containing 3)
- TBKBP1 (TBK1 binding protein 1)
- BCL9 (BCL9 transcription coactivator)
- FBF1 (Fas binding factor 1)
- NCOA5 (nuclear receptor coactivator 5)
- ERF (ETS2 repressor factor)
- HOXA4 (homeobox A4)
- MTX1 (metaxin 1)
- NCKAP5L (NCK associated protein 5 like)
- WNK3 (WNK lysine deficient protein kinase 3)
- ULK1 (unc-51 like autophagy activating kinase 1)
- ZFPL1 (zinc finger protein like 1)
- KCNH2 (potassium voltage-gated channel subfamily H member 2)
- MYCN (MYCN proto-oncogene, bHLH transcription factor)
- TMPRSS13 (transmembrane serine protease 13)
- PPP1R3D (protein phosphatase 1 regulatory subunit 3D)
- KIF1C (kinesin family member 1C)
- CT83 (cancer/testis antigen 83)
- OPHN1 (oligophrenin 1)
- TPR (translocated promoter region, nuclear basket protein)
- FBRS (fibrosin)
- DGKQ (diacylglycerol kinase theta)
- CRYBG3 (crystallin beta-gamma domain containing 3)
- KANK3 (KN motif and ankyrin repeat domains 3)
- TAF4 (TATA-box binding protein associated factor 4)
- SRCAP (Snf2 related CREBBP activator protein)
- MAP3K11 (mitogen-activated protein kinase kinase kinase 11)
- AHDC1 (AT-hook DNA binding motif containing 1)
- MZT2B (mitotic spindle organizing protein 2B)
- RBMXL1 (RBMX like 1)
- SHOX2 (SHOX homeobox 2)
- APC (APC regulator of Wnt signaling pathway)
- ANKLE2 (ankyrin repeat and LEM domain containing 2)
- SRRM2 (serine/arginine repetitive matrix 2)
- SIPA1L3 (signal induced proliferation associated 1 like 3)
- MAP2K1 (mitogen-activated protein kinase kinase 1)
